Organism: Homo sapiens
Source: Enrichr library Rummagene signatures
Set type: gene sets mined from supplementary tables of open-access papers
Resource: https://rummagene.com/

Labelled down (82):
- DMPK (DM1 protein kinase)
- EFNB1 (ephrin B1)
- IL6 (interleukin 6)
- TBX3 (T-box transcription factor 3)
- CALCOCO1 (calcium binding and coiled-coil domain 1)
- IL1B (interleukin 1 beta)
- TBL1XR1 (TBL1X/Y related 1)
- TNIK (TRAF2 and NCK interacting kinase)
- NQO1 (NAD(P)H quinone dehydrogenase 1)
- LRP5 (LDL receptor related protein 5)
- GRIK2 (glutamate ionotropic receptor kainate type subunit 2)
- SFRP2 (secreted frizzled related protein 2)
- SLC2A1 (solute carrier family 2 member 1)
- SFRP1 (secreted frizzled related protein 1)
- NXN (nucleoredoxin)
- FAT1 (FAT atypical cadherin 1)
- LAMA2 (laminin subunit alpha 2)
- FZD1 (frizzled class receptor 1)
- NISCH (nischarin)
- BDNF (brain derived neurotrophic factor)
- PTN (pleiotrophin)
- EIF4A3 (eukaryotic translation initiation factor 4A3)
- CCN5 (cellular communication network factor 5)
- GDF15 (growth differentiation factor 15)
- GNAI1 (G protein subunit alpha i1)
- EGR1 (early growth response 1)
- CCND1 (cyclin D1)
- TNRC6A (trinucleotide repeat containing adaptor 6A)
- DACT1 (dishevelled binding antagonist of beta catenin 1)
- SLC25A5 (solute carrier family 25 member 5)
- EGR2 (early growth response 2)
- IK (IK cytokine)
- SOX4 (SRY-box transcription factor 4)
- LRP6 (LDL receptor related protein 6)
- ANK2 (ankyrin 2)
- WNT2 (Wnt family member 2)
- SULF2 (sulfatase 2)
- RSPO3 (R-spondin 3)
- CCL2 (C-C motif chemokine ligand 2)
- PTPRN (protein tyrosine phosphatase receptor type N)
- TLE4 (TLE family member 4, transcriptional corepressor)
- INHBA (inhibin subunit beta A)
- SEMA5A (semaphorin 5A)
- CDH2 (cadherin 2)
- CAPRIN2 (caprin family member 2)
- RBPJ (recombination signal binding protein for immunoglobulin kappa J region)
- SULF1 (sulfatase 1)
- OXCT1 (3-oxoacid CoA-transferase 1)
- IRS2 (insulin receptor substrate 2)
- PTGS2 (prostaglandin-endoperoxide synthase 2)
- TRHDE (thyrotropin releasing hormone degrading enzyme)
- PTPRS (protein tyrosine phosphatase receptor type S)
- EREG (epiregulin)
- SIPA1L1 (signal induced proliferation associated 1 like 1)
- APOE (apolipoprotein E)
- SLC1A4 (solute carrier family 1 member 4)
- WNT5A (Wnt family member 5A)
- SLC29A1 (solute carrier family 29 member 1 (Augustine blood group))
- RAB8B (RAB8B, member RAS oncogene family)
- PARK7 (Parkinsonism associated deglycase)
- EPHA5 (EPH receptor A5)
- OXTR (oxytocin receptor)
- SEMA3B (semaphorin 3B)
- PLK2 (polo like kinase 2)
- GPRC5B (G protein-coupled receptor class C group 5 member B)
- KREMEN1 (kringle containing transmembrane protein 1)
- AKAP9 (A-kinase anchoring protein 9)
- RSPO4 (R-spondin 4)
- NCAM1 (neural cell adhesion molecule 1)
- PENK (proenkephalin)
- FJX1 (four-jointed box kinase 1)
- DAAM1 (dishevelled associated activator of morphogenesis 1)
- NPTX2 (neuronal pentraxin 2)
- DKK1 (dickkopf Wnt signaling pathway inhibitor 1)
- ETV5 (ETS variant transcription factor 5)
- TNFAIP6 (TNF alpha induced protein 6)
- LDB1 (LIM domain binding 1)
- ITPR3 (inositol 1,4,5-trisphosphate receptor type 3)
- GLI2 (GLI family zinc finger 2)
- LGR4 (leucine rich repeat containing G protein-coupled receptor 4)
- GPC4 (glypican 4)
- FZD2 (frizzled class receptor 2)

Gene list: PMC5731705-pone.0189664.s004.xlsx-DN Vs Null-GO 0007267
Study: PMC5731705
